microRNA set: MCOLN2
Species: Homo sapiens
Database: miEAA, NPInter precursor

microRNAs (1):
hsa-mir-24-1
